# obstructive nephropathy

Organism: Mus musculus
Source: Rat Genome Database disease ontology annotations
Evidence codes: IAGP association of genotype and phenotype

A kidney disease characterized by kidney damage and dysfunction resulting from urinary tract obstruction.

Genes annotated directly (3):
- Aqp2 (aquaporin 2): IAGP from MouseDO
- Exoc5 (exocyst complex component 5): IAGP from MouseDO
- Mocos (molybdenum cofactor sulfurase): IAGP from MouseDO

Identifier: DOID:0070314
Synonyms: CON; congenital obstructive nephropathy
Parent terms: is a kidney disease
